Compounds and their targets, DrugCentral
Organism: Plasmodium falciparum (isolate FcB1 / Columbia)

ubenimex: M1 family aminopeptidase (O96935; pKi 6.72; enzyme)
